Organism: Homo sapiens
Source: Gene Ontology annotations
Aspect: biological process
Evidence codes: IBA biological aspect of ancestor

Genes annotated directly: involved in, IBA (4):
- GPC1 (glypican 1)
- GPC2 (glypican 2)
- GPC3 (glypican 3)
- GPC5 (glypican 5)

Further genes annotated to more specific terms (167):
ABI3 ACSL3 ACTB ADAM10 ADAM22 AGR2 AKAP5 AKT1 ALDH7A1 ANXA13 AP2B1 AP2M1 APPL1 AR ARF6 ARHGAP44 ARHGEF16 ARRB1 ATP2B4 ATP2C1 BCL2L1 CACNG2 CAMK2A CAMK2B CAMK2D
CAMK2G CD81 CDH2 CDK5 CIB1 CLIP3 CLN3 CLTC CNPY4 CNST CPLX1 CRIPT CSK DAB2 DAG1 DDI2 DLG1 DPP10 DSG1 DSG3 EFCAB7 EGFR EPB41L3 EPHA2 EPHA3
EPHB2 EZR FYN FZD9 GABARAP GBP1 GHSR GIT1 GPC4 GPC6 GPER1 GRIPAP1 GRK2 GSN HRAS IFNG IFT27 INS IQSEC2 ITGA3 ITGB1 KIF5B LAMA1 LAMB1 LAMC1
LARGE1 LDLRAP1 LGALS13 LGALS3 LGI1 LRP1 LRP4 LRRC15 LYPLA1 LYPLAL1 LZTFL1 MAP2K1 MESD MEST MIR223 MMP14 MRAP MRAP2 MUSK NECAB2 NETO1 NETO2 NKD2 NLGN2 NRXN1
NUMB OGT OLFM1 PDPK1 PDZK1 PGRMC1 PICALM PID1 PIK3CA PIK3R1 PKDCC PKP1 PLS1 PPFIA1 PPP1R9B PPP2R5A PRKACA PRKCE PRKCH PRKCI PRKN PRNP PTPN9 RAB11A RAB11FIP2
RACK1 RAMP3 RANGRF RAP1A RHOG RHOQ SFN SHISA6 SIRT6 SLC30A1 SLC5A3 SORBS1 SPTBN1 SQSTM1 SSH1 STAC STAC2 STAC3 STX3 STX4 TGFB1 TMBIM1 TMEM108 TMEM59 TNF
TNFAIP6 TRAF6 TREM2 VAMP4 VIL1 VPS26B VPS4A VTI1B WNK1 WNK3 WNK4 WNT3A ZDHHC2 ZDHHC5 ZDHHC7 ZDHHC8 ZMYND8

GO term: regulation of protein localization to membrane
Any process that modulates the frequency, rate or extent of protein localization to membrane.
Identifier: GO:1905475
Synonyms: regulation of protein localisation in membrane; regulation of protein localization in membrane
Parent terms: is a regulation of protein localization; is a regulation of cellular localization
Regulates: regulates protein localization to membrane
Child terms with annotated genes: regulation of neurotransmitter receptor localization to postsynaptic specialization membrane (18); regulation of exocytic insertion of neurotransmitter receptor to postsynaptic membrane (1); regulation of postsynaptic density protein 95 clustering (4); regulation of protein localization to plasma membrane (113); regulation of protein localization to ciliary membrane (5); regulation of receptor clustering (21); regulation of t-SNARE clustering (1); regulation of protein localization to basolateral plasma membrane (1); negative regulation of protein localization to membrane (37); positive regulation of protein localization to membrane (90)
